# Med1 (mediator complex subunit 1)

Organism: Mus musculus
Source: TFLink, small-scale evidence

Targets (3):
- Crabp1 (cellular retinoic acid binding protein I): chromatin immunoprecipitation assay, inferred by curator [GTRD, TRRUST]; PMID 21868449, 29087512, 27924024
- Fam89b (family with sequence similarity 89, member B): chromatin immunoprecipitation assay, inferred by curator [GTRD, TRRUST]; PMID 17827210, 29087512, 27924024
- Pparg (peroxisome proliferator activated receptor gamma): inferred by curator [TRRUST]; PMID 29087512, 11027271, 10747854
